Organism: Arabidopsis thaliana
Source: Gene Ontology annotations
Aspect: biological process
Evidence codes: IBA biological aspect of ancestor; IMP mutant phenotype

Genes annotated directly (1):
- TFIIS (transcript elongation factor IIS): acts upstream of or within, IMP PMID:19150360

Genes annotated directly: involved in, IBA (7):
- AT4G37180 (Homeodomain-like superfamily protein)
- AT3G25790 (myb-like transcription factor family protein)
- AT1G49560 (Homeodomain-like superfamily protein)
- HRS1
- AT1G68670 (myb-like transcription factor family protein)
- AT1G25550 (myb-like transcription factor family protein)
- AT3G19070 (Homeodomain-like superfamily protein)

Further genes annotated to more specific terms (32):
- AT1G03740 (Protein kinase superfamily protein)
- AT1G09600 (Protein kinase superfamily protein)
- AT1G33770 (Protein kinase superfamily protein)
- AT1G43770 (RING/FYVE/PHD zinc finger superfamily protein)
- AT1G53050 (Protein kinase superfamily protein)
- AT1G54610 (Protein kinase superfamily protein)
- AT1G57700 (Protein kinase superfamily protein)
- AT1G71530 (Protein kinase superfamily protein)
- AT1G74330 (Protein kinase superfamily protein)
- AT2G03500 (Homeodomain-like superfamily protein)
- AT3G01085 (Protein kinase superfamily protein)
- AT3G02890 (RING/FYVE/PHD zinc finger superfamily protein)
- AT3G05050 (Protein kinase superfamily protein)
- AT4G10010 (Protein kinase superfamily protein)
- AT4G11560 (bromo-adjacent homology (BAH) domain-containing protein)
- AT4G17850 (uncharacterized protein)
- AT4G22940 (Protein kinase superfamily protein)
- AT5G08005 (flavonoid protein)
- AT5G16680 (RING/FYVE/PHD zinc finger superfamily protein)
- AT5G44290 (Protein kinase superfamily protein)
- AT5G61090 (Polynucleotidyl transferase, ribonuclease H-like superfamily protein)
- AT5G61100 (uncharacterized protein)
- AT5G61110 (zinc ion binding protein)
- AT5G61120 (zinc ion-binding protein)
- cdc2cAt (CDC2C)
- CDKC2 (cyclin dependent kinase group C2)
- CDKC;1 (cyclin-dependent kinase C;1)
- CPL2 (carboxyl-terminal domain (ctd) phosphatase-like 2)
- IBS1 (Protein kinase superfamily protein)
- ORG1 (OBP3-responsive protein 1)
- PHP (PLANT HOMOLOGOUS TO PARAFIBROMIN)
- RAP74 (transcription initiation factor IIF subunit alpha RAP74)

GO term: regulation of transcription elongation by RNA polymerase II
Any process that modulates the frequency, rate or extent of transcription elongation, the extension of an RNA molecule after transcription initiation and promoter clearance by the addition of ribonucleotides, catalyzed by RNA polymerase II.
Identifier: GO:0034243
Synonyms: regulation of RNA elongation from RNA polymerase II promoter; regulation of transcription elongation from RNA polymerase II promoter
Parent terms: is a regulation of DNA-templated transcription elongation
Regulates: regulates transcription elongation by RNA polymerase II
Child terms with annotated genes: positive regulation of transcription elongation by RNA polymerase II (20); negative regulation of transcription elongation by RNA polymerase II (12)
